# nucleobase-containing compound kinase activity

Organism: Xenopus tropicalis
Source: Gene Ontology annotations
Aspect: molecular function
Evidence codes: IEA electronic annotation

Catalysis of the transfer of a phosphate group, usually from ATP or GTP, to a nucleobase, nucleoside, nucleotide or polynucleotide substrate.

Genes annotated directly: enables, IEA (9):
- ak1 (adenylate kinase 1)
- ak2 (adenylate kinase 2)
- ak3 (adenylate kinase 3)
- ak4 (adenylate kinase 4)
- ak5 (adenylate kinase 5)
- ak7 (adenylate kinase 7)
- ak8 (adenylate kinase 8)
- ak9 (adenylate kinase 9)
- cmpk1 (cytidine monophosphate (UMP-CMP) kinase 1, cytosolic)

Further genes annotated to more specific terms (31):
- cmpk2 (cytidine monophosphate (UMP-CMP) kinase 2, mitochondrial)
- guk1 (guanylate kinase 1)
- nt5dc4 (5'-nucleotidase domain containing 4)
- dguok (deoxyguanosine kinase)
- tk1 (thymidine kinase 1)
- dck.2 (deoxycytidine kinase, gene 2)
- uck1 (uridine-cytidine kinase 1)
- LOC548589 (uridine-cytidine kinase 1-like 1)
- tk2 (thymidine kinase 2, mitochondrial)
- vcl (vinculin)
- nt5c2 (5'-nucleotidase, cytosolic II)
- nol9 (nucleolar protein 9)
- dck (deoxycytidine kinase, gene 1)
- nme2 (NME/NM23 nucleoside diphosphate kinase 2)
- clp1 (cleavage factor polyribonucleotide kinase subunit 1)
- uck2 (uridine-cytidine kinase 2)
- ak6 (adenylate kinase 6)
- nme6 (NME/NM23 nucleoside diphosphate kinase 6)
- nme7 (NME/NM23 family member 7)
- dtymk (deoxythymidylate kinase)
- LOC116407971
- nme4 (NME/NM23 nucleoside diphosphate kinase 4)
- pnkp (polynucleotide kinase 3'-phosphatase)
- uckl1 (uridine-cytidine kinase 1-like 1)
- nme5 (NME/NM23 family member 5)
- nme9 (NME/NM23 family member 9)
- nme3 (NME/NM23 nucleoside diphosphate kinase 3)
- aqp1 (aquaporin 1 (Colton blood group))
- adk (adenosine kinase)
- lrguk (leucine-rich repeats and guanylate kinase domain containing)
- tpd52 (tumor protein D52)

Identifier: GO:0019205
Parent terms: is a kinase activity
Child terms with annotated genes: nucleoside diphosphate kinase activity (15); deoxynucleoside kinase activity (7); nucleoside kinase activity (7); nucleoside triphosphate adenylate kinase activity (2); deoxynucleoside phosphate kinase activity, ATP as phosphate donor (4); nucleoside monophosphate kinase activity (12); nucleoside phosphotransferase activity (2); polynucleotide 5'-hydroxyl-kinase activity (3)
